# ZBTB9 (zinc finger and BTB domain containing 9)

Organism: Homo sapiens
Source: ChEA3 tissue library, hematopoietic
Content: genes co-expressed with the factor in samples of this tissue

Co-expressed genes (300):
RP11-253I19.4, TPMTP2, MTATP6P13, RP4-687K1.2, API5P1, FAM90A2P, GOLGA6L11P, RP11-793H4.1, PLPP7, JPT2, MTCO1P20, RP11-96L14.8, AC018735.1, API5, RP11-137L10.5, RP11-102D18.1, RP11-108A14.2, ASS1P2, CSPG4P3Y, CSPG4P4Y, PRXL2B, CTD-3233P19.8, PLP1, RBMX2P1, RPS6P12,
CIMAP1C, MTCO3P5, RP11-366M4.19, ANKRD6, TRBV7-3, WASF1P1, USP41P, PTPRD, RP1-269O5.3, NSMAF, TBC1D31, TESK2, ZNF79, MTCO3P43, SP3, ART1, RP11-564D11.3, KCNK1, JADE2, ZSWIM3, GDF10, RP11-381E24.4, CNIH1, CRYBA4, SIRT1,
FNTAP2, DCUN1D5, TEX29, RP11-792A8.1, MYC, WDR5, HNRNPF, MOSPD3, PPT2, ZNF29P, CUZD1, GOLGA6L3P, APOBEC3H, ABCE1, CTD-2290P7.1, UCK2, GOLGA8DP, TGS1, XKR3, GNAI1, RP3-431C21.1, STOML2, LRRC59, RP4-682E18.1, SLC30A5,
MRS2, FAM50B, MCM6, ZDHHC21, NPPA, RP11-146F11.2, RP11-349G13.3, HSPA8, RP11-92C4.4, PPIL1, ZNF550, RRP9, TUBB, PCNA, TYMS, ZBTB45, HNRNPKP4, IPO7, SIGMAR1, FAM90A17, PRPF40B, SCD, MRPL12, SSRP1, ACTG1,
PDCD5P2, CDK5RAP1, DNMBP, WDR18, SETP2, PRCD, DHCR24, ENTR1P1, YWHAG, MSANTD4, FKBP4, RPL7AP69, CCT2, SETP3, TAS2R31, KPNB1, CCT4, RP11-475I24.9, LRP11, GCNT2P1, ZMYND11, DHCR7, C1QBP, RPL14, FASN,
ACP6, ATG9A, GOSR2, EIF5A, WDR36, RP11-960H2.1, SETP16, CTBP2P5, CPLANE2, CNDP2, DCAF7, NPM3, FADS2, RP11-57K17.1, UNC5CL, CDK4, PROKR1, TRIM28, FADS1, TMEM109, LRRC75B, SLC7A1, NECAP2, CRY1, METTL13,
CCT5, FBL, ATP5F1B, TTLL12, RAN, ISOC2, RP11-15H20.2, PTGES3, SLC25A5P7, OR6C6, SRSF10P1, NTPCR, ZNF729, NUCKS1, SRSF1, LMNB2, MTCO3P9, TMEM97, KRT10-AS1, OXSR1, PAICS, RIGI, RP11-356M20.1, PCDHGB5, CST9L,
NCAPH, HIGD1AP1, TFAM, FDPS, BBS10, CMPK2, PCYT2, PRPF6, FEN1, PCLAF, ENOPH1, ZNF214, ATIC, PES1, ZNF667, PDCD2, TMEM147, DHFR, PPIH, LSS, XKRY, EIF3IP1, HMGCR, NOX1, TPX2,
TUBA1B, PIGN, MRPL19, SLC25A15, CEP85L, LRSAM1, RP11-19N8.2, MCM3, TRIM47, WBP1LP2, PRMT1, HMGCS1, SOX12, PRPF19, RAB11A, TUBA1C, ZNF524, CENPVL3, RAC1, CALCRL, PSMB2, EFCAB14P1, CCDC86, PSMD3, CTC-479C5.11,
NPM1, MCM2, AK6, VARS1, FDFT1, HMGA1, RP11-807E13.2, PLA2G3, ARL9, MTHFD1L, REEP6, RAC3, MRPL13, SERPINC1, DNAAF2, TNFAIP1, KHSRP, MVD, GJA1P1, SQLE, HNRNPAB, EIF4G1, SREBF2, LMNB1, SERBP1,
AC004129.9, SDCBPP1, ODC1, SYNCRIP, ZNF488, FARSA, EIF3C, TOMM6, UBL4A, SLC1A5, NUCLEOLIN, GPRASP3, RPS2P6, RP5-1061H20.3, STIP1, XRCC5, RRS1, MRPL15, AC002398.9, BYSL, UNG, HMGN2P20, BUB1, RUVBL1, CTD-2290C23.2,
CANX, PA2G4, CCNA2, PSME3, STEAP1B, SLC39A8, ATAD3A, CLUH, AL049829.1, RP11-34P13.16, SNRPB, TSNAX, KLHDC3, ERH, ZNF322, ELAVL1, AC073850.6, PPIA, LAPTM4B, ACVR1B, DAB2IP, HPF1, PPBPP1, SURF4, TMEM87B
